foxo (forkhead box, sub-group O)
Drosophila melanogaster, ChIP-Atlas target genes

Method: ChIP-seq peaks within 1 kb of the transcription start site, averaged over public experiments; at most 1,000 genes are listed

Genes ranked by mean peak score (255):
ORY, CG43711, Galphai, Ubi-p63E, Ste12DOR, Sxl, Tsp42Ef, SteXh:CG42398, CG43798, His4:CG33909, His4:CG33905, His4:CG33903, His4:CG33901, His4:CG33889, His4:CG33887, His4:CG33885, His4:CG33883, His4:CG31611, His3:CG33866, His3:CG33863, His3:CG33860, His3:CG33857, His3:CG33854, His3:CG33851, His3:CG33848,
His3:CG33845, His3:CG33842, His3:CG33839, His3:CG33836, His3:CG33833, His3:CG33815, His3:CG33812, His3:CG33809, His3:CG33806, His3:CG33803, His3:CG31613, CG11899, Pp1-Y1, CG34353, Tasp1, caps, jing, His3:CG33830, His3:CG33827, His3:CG33824, His3:CG33821, His3:CG33818, Muc30E, Tob, His2B:CG33904,
His2B:CG33898, His2B:CG33896, His2B:CG33894, His2B:CG33892, His2B:CG33890, His2B:CG33868, Muc26B, CG10365, CG1894, CG6073, dikar, RhoGAP18B, CG42340, CG3918, Ugt316A1, Sfxn2, rut, Jheh2, MCU, Cbl, adp, CG5742, cib, Pdk1, robo2,
Dhc98D, CG34220, wit, Spred, BEAF-32, bnl, Mnr, cv-2, Gmap, pnt, Ugt303B3, Prx6c, puc, eIF2A, Hmt4-20, Dhc64C, CG8547, Thor, hry, PhKgamma, CG6785, CG6770, Tlk, Rala, cnn,
Golgin97, Cht2, CG9932, CG8001, Sirup, His2B:CG33910, His2B:CG33908, His2B:CG33906, His2B:CG33902, His2B:CG33900, His2B:CG33888, His2B:CG33886, His2B:CG33884, His2B:CG33880, His2B:CG33878, His2B:CG33870, His2B:CG17949, CG7227, Set2, CG1998, Mob2, His2A:CG33865, His2A:CG33862, His2A:CG33850, His2A:CG33847,
His2A:CG33844, His2A:CG33841, His2A:CG33838, His2A:CG33835, His2A:CG33832, His4:CG33869, IP3K1, Unr, Abl, nrv1, atl, Wsck, ctp, Tango6, SCaMC, Nak, CG34130, Su(z)2, RpS20, CG17271, kuz, Hph, CG13901, CG13887, B4,
eEF1alpha1, His4:CG33881, His4:CG33879, His4:CG33877, MTF-1, CG42526, sick, ro, Ziz, T48, LpR2, sbb, Jon99Cii, Pfrx, Adhr, Esyt2, Cftr, CG5674, CG3520, CG13784, l(1)G0320, RpS28b, CG31635, Orp8, mub,
dally, Abcd3, CG2924, hydra, Dyro, Fsn, Dp, smash, Sesn, Mekk1, CG46429, Top1, oc, nemy, melt, Su(var)2-HP2, Sec61beta, Men, Glyp, CG5953, His4:CG33875, His4:CG33873, His4:CG33871, ced-6, His2A:CG33829,
His2A:CG33826, His2A:CG33823, His2A:CG33820, His2A:CG33817, His2A:CG33814, His2A:CG33808, His2A:CG31618, par-1, Vha55, Snx3, Sgs1, drongo, mtgo, CG30054, Mnn1, His4:CG33899, His4:CG33897, His4:CG33895, His4:CG33893, His4:CG33891, CrebB, pum, Vps33B, Fur1, pkaap,
mthl14, hppy, crp, Pdcd4, E(bx), Fhos, Jon99Ciii, CG42395, wg, kmr, Fas1, CG9896, Aldh-III, Rtca, Nadk1a, CG4199, tna, ACOX1, CG31038, CG2059, CG1677, CG12290, BTBD9, Atg8a, InR,
AGO2, Maf1, cyst, lbk, RpL11
